RAD54L (Homo sapiens): relations recorded in curated interaction databases

RAD54L interacts with ACE2 (BioGRID) [PMID 37499664]; ATF2 (BIND) [PMID 15546613]; BAG6 (IntAct/BioGRID) [PMID 26496610]; E2F1 (BIND) [PMID 11799066, 11799067, 12808131, 15706352, 15731768]; E2F2 (BIND) [PMID 15706352]; E2F3 (BIND) [PMID 15706352]; E2F4 (BIND) [PMID 11799066, 11799067, 15525513, 15706352, 15782160, 15861133]; EGR2 (BIND) [PMID 11909874]; EGR3 (BIND) [PMID 11909874]; EME1 (IntAct/DIP) [PMID 19017809]; FOXM1 (BIND) [PMID 15654331]; HECW2 (BioGRID) [PMID 24163370]; JARID2 (BIND) [PMID 15542826]; JUN (BIND) [PMID 15546613]; KDM5A (BIND) [PMID 15949438]; LIMK1 (IntAct/BioGRID) [PMID 26496610]; MAX (BIND) [PMID 12808131]; MBD1 (BIND) [PMID 14633992]; MECP2 (BIND) [PMID 14633992]; MED6 (BIND) [PMID 15808511]; MYC (BIND) [PMID 12808131]; NCK1 (IntAct/BioGRID) [PMID 26496610]; NTAQ1 (IntAct/BioGRID) [PMID 25416956, 28514442, 33961781]; PARP1 (BIND) [PMID 15808511]; POLR2A (BIND) [PMID 15899964].
RAD54L interacts with PTGES3 (BioGRID) [PMID 33961781]; RAD51 (IntAct/HPRD) [PMID 12205100, 28864920]; RB1 (BIND) [PMID 15949438]; RBL2 (BIND) [PMID 15525513, 15861133]; RHOBTB1 (BIND) [PMID 15949438]; SGTB (IntAct/BioGRID) [PMID 26496610]; SMARCA4 (BIND) [PMID 15780937]; TAF1 (BIND) [PMID 12808131, 15899964, 15988478]; THRA (BIND) [PMID 15808511]; TNKS2 (IntAct) [PMID 22153077]; ZBTB33 (BIND) [PMID 15543138].